Organism: Homo sapiens
Source: MSigDB 2026.2.Hs, GO biological process

Members (8):
BLOC1S6, GOT1, GOT1L1, ASPA, ADSS2, ASS1, DDO, GOT2

Set: GOBP_ASPARTATE_METABOLIC_PROCESS
aspartate metabolic process
Exact source: GO:0006531
